Organism: Drosophila melanogaster
Source: FlyEnrichr library Anatomy GeneRIF
Set type: genes linked to the term through PubMed papers that mention both

Genes (13):
- Acf (ATP-dependent chromatin assembly factor large subunit)
- AMPKalpha (AMP-activated protein kinase alpha subunit)
- apt (apontic)
- bam (bag of marbles)
- bel (belle)
- dpp (decapentaplegic)
- Madm (MLF1-adaptor molecule)
- piwi (P-element induced wimpy testis)
- Rab5 (Rab5)
- Rbfox1 (RNA-binding Fox protein 1)
- Septin2 (Septin 2)
- Septin5 (Septin 5)
- Src64B (Src oncogene at 64B)

Gene set: germline cyst
